Organism: Mus musculus
Source: Alliance of Genome Resources curated wild-type expression (part 3 of 3)
Aspect: anatomical structure

Genes expressed here, continued:
- Pkd2: (TS15, immunohistochemistry) PMID:10409293
- Pkhd1: (TS15, RNA in situ) PMID:14983006; (TS15, immunohistochemistry) PMID:14983006
- Plagl1: (TS17, RNA in situ) PMID:10757814; (TS17, RNA in situ) PMID:16193498; 5 more
- Plxna1: (TS17, RNA in situ) PMID:15996756; (TS17, RNA in situ) PMID:14977921
- Plxna2: (TS19, RNA in situ) PMID:18849531; (TS13, RNA in situ) PMID:11688557
- Pno1: (TS14, RNA in situ) PMID:23029399
- Poll: (TS17, RT-PCR) PMID:38280229
- Pomt1: (TS13, RNA in situ) PMID:15383666; (TS14, RNA in situ) PMID:15383666
- Pomt2: (TS17, RNA in situ) PMID:18490429
- Porcn: (TS14, RNA in situ) PMID:21554866
- Pou2f1: (TS17, immunohistochemistry) PMID:19147497
- Pou2f2: (TS17, RNA in situ) PMID:20059953; (TS15, RNA in situ) PMID:20059953; 1 more
- Pou3f1: (TS17, RNA in situ) PMID:20059953; (TS15, RNA in situ) PMID:20059953; 1 more
- Pou3f2: (TS15, immunohistochemistry) PMID:18539113; (TS19, RNA in situ) PMID:15024079; 1 more
- Pou3f3: (TS17, immunohistochemistry) PMID:19147497
- Pou3f4: (TS15, RNA in situ) PMID:20059953; (TS17, RNA in situ) PMID:20059953; 1 more
- Pou4f1 (POU domain, class 4, transcription factor 1): (TS17, RNA in situ) PMID:33795231; (TS16, immunohistochemistry) PMID:18308300; 2 more
- Pou4f2 (POU domain, class 4, transcription factor 2): (TS17, RNA in situ) PMID:20059953; (TS19, RNA in situ) PMID:20059953
- Pou5f1: (TS13, RNA in situ) PMID:2357966; (TS13, RNA in situ) PMID:26453549; 1 more
- Ppp1r14b: (TS12, RNA in situ) PMID:8670283
- Ppp1r35: (TS15, knock-in reporter) PMID:32628936; (TS13, knock-in reporter) PMID:32628936
- Prdm12: (TS18, RT-PCR) PMID:26005867; (TS19, RT-PCR) PMID:26005867; 1 more
- Prdm8: (TS19, immunohistochemistry) PMID:19616129
- Prelid2: (TS15, RNA in situ) PMID:19847657; (TS17, RNA in situ) PMID:19847657
- Prickle1: (TS17, RNA in situ) PMID:14516664
- Prkag2: (TS17, immunohistochemistry) PMID:22683324
- Prmt1: (TS15, knock-in reporter) PMID:10848611
- Prnp: (TS15, immunohistochemistry) PMID:21858045
- Prox1: (TS19, RNA in situ) PMID:20059953; (TS15, immunohistochemistry) PMID:18570254
- Prtg: (TS13, RNA in situ) PMID:16881056; (TS15, RNA in situ) PMID:16881056
- Ptch1: (TS15, knock-in reporter) PMID:12812795; (TS15, knock-in reporter) PMID:11449277; 25 more
- Ptch2: (TS13, RNA in situ) PMID:9858693; (TS15, RNA in situ) PMID:9858693
- Pten: (TS12, immunohistochemistry) PMID:9990064; (TS16, immunohistochemistry) PMID:9990064
- Ptf1a: (TS17, immunohistochemistry) PMID:18347078; (TS19, immunohistochemistry) PMID:23639443; 4 more
- Ptk7: (TS13, immunohistochemistry) PMID:20215345
- Ptma: (TS17, RNA in situ) PMID:7851522
- Ptn: (TS15, immunohistochemistry) PMID:7867507; (TS17, RNA in situ) PMID:12124942
- Ptpn23: (TS15, knock-in reporter) PMID:19378249
- Ptpra: (TS19, RNA in situ) PMID:8887319; (TS17, immunohistochemistry) PMID:8887319; 3 more
- Ptprc: (TS19, immunohistochemistry) PMID:16502417
- Ptprz1: (TS15, immunohistochemistry) PMID:22681904
- Pygb: (TS13, RNA in situ) PMID:18973680
- Qki: (TS13, RNA in situ) PMID:8589716
- Qpct: (TS19, RNA in situ) PMID:26447138
- Rab11fip4: (TS17, RNA in situ) PMID:17089410; (TS15, RNA in situ) PMID:17089410
- Rab15: (TS17, RNA in situ) PMID:21795538
- Rab23: (TS17, RNA in situ) PMID:11449277
- Rai14: (TS15, RNA in situ) PMID:11042181
- Rai2: (TS19, RNA in situ) PMID:8314004
- Ranbp1: (TS17, RNA in situ) PMID:11804793; (TS15, RNA in situ) PMID:11804793
- Rapgef5: (TS17, RNA in situ) PMID:31163262
- Rara: (TS13, RNA in situ) PMID:10842077; (TS17, RNA in situ) PMID:20059953; 3 more
- Rarb: (TS17, RNA in situ) PMID:12486767; (TS17, RNA in situ) PMID:14623241; 7 more
- Rarg: (TS16, RNA in situ) PMID:7720576; (TS17, RNA in situ) PMID:9415428; 1 more
- Rasl10b: (TS15, RNA in situ) PMID:17984325
- Rassf4 (Ras association (RalGDS/AF-6) domain family member 4): (TS17, RNA in situ) PMID:21795538
- Rb1: (TS17, RNA in situ) PMID:9150384; (TS19, RNA in situ) PMID:9150384
- Rbm38: (TS19, RNA in situ) PMID:20059953; (TS15, RNA in situ) PMID:20059953
- Rbms3: (TS17, RNA in situ) PMID:22372950
- Rbp1: (TS16, immunohistochemistry) PMID:2170099; (TS14, RNA in situ) PMID:1849812
- Rbpj: (TS13, immunohistochemistry) PMID:9102301; (TS15, immunohistochemistry) PMID:32147304
- Rbpjl: (TS19, RNA in situ) PMID:20059953
- Rcor2 (REST corepressor 2): (TS17, RNA in situ) PMID:20059953; (TS19, RNA in situ) PMID:20059953; 2 more
- Rdh1: (TS17, RNA in situ) PMID:11562362
- Rdh5: (TS16, RNA in situ) PMID:9539749; (TS18, RNA in situ) PMID:9539749
- Reln: (TS13, RNA in situ) PMID:9337136; (TS13, RNA in situ) PMID:17045962
- Rest: (TS19, RNA in situ) PMID:7697725
- Ret: (TS19, RNA in situ) PMID:12759189; (TS17, RNA in situ) PMID:8221886; 3 more
- Rfc1: (TS15, RNA in situ) PMID:20059953
- Rfng: (TS14, RNA in situ) PMID:9187150; (TS17, RNA in situ) PMID:9187150
- Rfx2: (TS17, knock-in reporter) PMID:26248850; (TS15, knock-in reporter) PMID:26248850
- Rfx4: (TS15, RNA in situ) PMID:20059953; (TS17, RNA in situ) PMID:20059953; 1 more
- Rgma: (TS15, RNA in situ) PMID:14678836
- Rgmb: (TS17, RNA in situ) PMID:15671031
- Rgs12 (regulator of G-protein signaling 12): (TS15, immunohistochemistry) PMID:16145674; (TS19, immunohistochemistry) PMID:16145674
- Rhbdl3: (TS15, RNA in situ) PMID:11900977; (TS16, RNA in situ) PMID:11900977; 2 more
- Rhob: (TS17, RNA in situ) PMID:10906464
- Rhobtb2 (Rho-related BTB domain containing 2): (TS17, RNA in situ) PMID:15567721
- Rian: (TS15, RNA in situ) PMID:19194500
- Ric8a: (TS17, knock-in reporter) PMID:12971991; (TS17, RNA in situ) PMID:12971991
- Ring1: (TS15, immunohistochemistry) PMID:11060235
- Rnf5: (TS15, RNA in situ) PMID:20059953; (TS17, RNA in situ) PMID:20059953
- Robo1 (roundabout guidance receptor 1): (TS19, RNA in situ) PMID:14678835; (TS17, RNA in situ) PMID:10433822
- Robo2: (TS13, RNA in situ) PMID:20941780; (TS19, RNA in situ) PMID:14678835
- Robo3: (TS19, RNA in situ) PMID:14678835
- Ror2: (TS13, RNA in situ) PMID:11429290
- Rpn1: (TS17, RNA in situ) PMID:14720510
- Rspo3: (TS14, RNA in situ) PMID:17035101; (TS17, RNA in situ) PMID:17035101
- Rtn4: (TS19, RNA in situ) PMID:20573699; (TS17, RNA in situ) PMID:20573699; 1 more
- Rttn: (TS15, knock-in reporter) PMID:11900971
- Runx1: (TS17, RNA in situ) PMID:7647375
- Runx1t1: (TS19, RNA in situ) PMID:20059953
- Safb (scaffold attachment factor B): (TS13, RNA in situ) PMID:17931718
- Sall1 (spalt like transcription factor 1): (TS12, RNA in situ) PMID:11231076; (TS15, RNA in situ) PMID:11404093; 1 more
- Sall3: (TS15, RNA in situ) PMID:20059953; (TS17, RNA in situ) PMID:20059953; 3 more
- Sall4: (TS17, knock-in reporter) PMID:30401915; (TS17, RNA in situ) PMID:30401915; 1 more
- Sbf2: (TS16, RNA in situ) PMID:16750429; (TS18, RNA in situ) PMID:16750429; 1 more
- Scd2: (TS13, RNA in situ) PMID:18973680
- Sclt1: (TS17, knock-in reporter) PMID:36407107
- Scrib: (TS17, RNA in situ) PMID:12499390; (TS17, immunohistochemistry) PMID:37589075
- Scrt1: (TS19, RNA in situ) PMID:11274425; (TS19, RNA in situ) PMID:20059953; 2 more
- Scube2: (TS13, RNA in situ) PMID:11287194; (TS19, RNA in situ) PMID:21822616
- Scube3: (TS15, RNA in situ) PMID:17258941; (TS19, knock-in reporter) PMID:20957652; 3 more
- Sel1l: (TS19, RNA in situ) PMID:9858735
- Selenon: (TS13, RNA in situ) PMID:19698141
- Selenop: (TS13, RNA in situ) PMID:18956332
- Sema3a: (TS16, RNA in situ) PMID:8817451
- Sema5b: (TS17, RNA in situ) PMID:15979417; (TS16, RNA in situ) PMID:8817451; 1 more
- Sema6d: (TS17, RNA in situ) PMID:14977921
- Septin3: (TS17, RNA in situ) PMID:10446280
- Septin5: (TS19, RNA in situ) PMID:10940632; (TS17, RNA in situ) PMID:10940632
- Serpinc1: (TS17, RNA in situ) PMID:18798549
- Serpine2 (serine (or cysteine) peptidase inhibitor, clade E, member 2): (TS19, RNA in situ) PMID:9102311; (TS15, RNA in situ) PMID:9102311; 1 more
- Serping1: (TS17, RNA in situ) PMID:18798549
- Serpinh1: (TS17, immunohistochemistry) PMID:9880238
- Set (SET nuclear proto-oncogene): (TS18, RNA in situ) PMID:10847589
- Sf3b1: (TS17, RNA in situ) PMID:11252167
- Sfn: (TS12, RNA in situ) PMID:14613977; (TS15, RNA in situ) PMID:14613977
- Sfrp2: (TS13, RNA in situ) PMID:9739103; (TS15, RNA in situ) PMID:9739103; 2 more
- Sfrp5: (TS13, RNA in situ) PMID:12972006
- Sgms2: (TS13, RNA in situ) PMID:22008794
- Sgo1: (TS17, knock-in reporter) PMID:28748208; (TS15, knock-in reporter) PMID:28748208; 2 more
- Shh: (TS17, RNA in situ) PMID:12812795; (TS17, RNA in situ) PMID:9415428; 26 more
- Shroom3: (TS18, knock-in reporter) PMID:10589677; (TS17, knock-in reporter) PMID:10589677; 1 more
- Sim1: (TS17, RNA in situ) PMID:15075292; (TS17, RNA in situ) PMID:16357211; 1 more
- Sinhcaf: (TS15, RNA in situ) PMID:30070635
- Six3 (sine oculis-related homeobox 3): (TS15, RNA in situ) PMID:9671576
- Skil: (TS19, RNA in situ) PMID:8834472
- Skor1: (TS19, RNA in situ) PMID:20059953; (TS17, RNA in situ) PMID:20059953
- Slain1: (TS14, RNA in situ) PMID:16546155
- Slc19a1: (TS17, immunohistochemistry) PMID:12887734; (TS16, RNA in situ) PMID:12887734; 1 more
- Slc2a3: (TS15, RNA in situ) PMID:17362910
- Slit3: (TS12, RNA in situ) PMID:10433822
- Smad1: (TS14, immunohistochemistry) PMID:19379695; (TS15, immunohistochemistry) PMID:20522595
- Smad2: (TS13, immunohistochemistry) PMID:12799085; (TS17, immunohistochemistry) PMID:12799085
- Smad3: (TS19, RNA in situ) PMID:20059953; (TS15, RNA in situ) PMID:20059953; 1 more
- Smad4: (TS17, RNA in situ) PMID:20059953
- Smad5: (TS15, immunohistochemistry) PMID:20522595
- Smad9: (TS15, immunohistochemistry) PMID:20522595
- Smarcc1: (TS17, immunohistochemistry) PMID:33750945
- Smarcc2: (TS17, immunohistochemistry) PMID:33750945
- Smn1: (TS15, immunohistochemistry) PMID:19642194; (TS13, immunohistochemistry) PMID:19642194; 1 more
- Smo: (TS15, immunohistochemistry) PMID:39138140
- Smoc1 (SPARC related modular calcium binding 1): (TS17, RNA in situ) PMID:21750680; (TS15, RNA in situ) PMID:21750680
- Snap29: (TS15, immunohistochemistry) PMID:26884322
- Sncg: (TS16, RNA in situ) PMID:9801372; (TS18, RNA in situ) PMID:9801372
- Snrk: (TS17, RNA in situ) PMID:12234663; (TS12, RNA in situ) PMID:12234663
- Sod3: (TS19, RNA in situ) PMID:21156216; (TS15, RNA in situ) PMID:21156216; 1 more
- Sort1: (TS19, RNA in situ) PMID:10064893; (TS15, RNA in situ) PMID:10064893
- Sox1: (TS15, RNA in situ) PMID:21331042; (TS19, knock-in reporter) PMID:12923295; 10 more
- Sox10 (SRY (sex determining region Y)-box 10): (TS19, immunohistochemistry) PMID:26525805; (TS16, RNA in situ) PMID:20704721
- Sox11: (TS17, RNA in situ) PMID:18403418; (TS13, RNA in situ) PMID:10925158; 1 more
- Sox12: (TS17, RNA in situ) PMID:18403418
- Sox13: (TS19, immunohistochemistry) PMID:26525805; (TS17, immunohistochemistry) PMID:26525805; 1 more
- Sox2: (TS14, RNA in situ) PMID:18678597; (TS13, immunohistochemistry) PMID:21331042; 31 more
- Sox2ot: (TS15, RNA in situ) PMID:29321583
- Sox3: (TS17, RNA in situ) PMID:33795231; (TS16, immunohistochemistry) PMID:35320729; 1 more
- Sox4: (TS17, RNA in situ) PMID:18403418; (TS13, RNA in situ) PMID:10925158
- Sox5: (TS17, RNA in situ) PMID:9755172
- Sox6: (TS17, RNA in situ) PMID:9755172
- Sox9: (TS17, RNA in situ) PMID:20059953; (TS17, RNA in situ) PMID:8782821; 9 more
- Sp2: (TS15, immunohistochemistry) PMID:14576192
- Sp4: (TS16, RNA in situ) PMID:8660867
- Sp5: (TS15, RNA in situ) PMID:11071760; (TS13, RNA in situ) PMID:11071760; 1 more
- Sp8 (trans-acting transcription factor 8): (TS13, RNA in situ) PMID:14526104; (TS15, RNA in situ) PMID:15358670; 2 more
- Sparc: (TS17, immunohistochemistry) PMID:18366138
- Spata6 (spermatogenesis associated 6): (TS17, RNA in situ) PMID:12771232; (TS15, RNA in situ) PMID:12771232
- Spred2: (TS19, knock-in reporter) PMID:20882678; (TS17, knock-in reporter) PMID:20882678; 1 more
- Sqstm1: (TS19, RNA in situ) PMID:20059953
- Src: (TS13, immunohistochemistry)
- Srebf2: (TS15, RNA in situ) PMID:20059953; (TS17, RNA in situ) PMID:20059953; 1 more
- Srf (serum response factor): (TS19, RNA in situ) PMID:9218459
- Srfbp1: (TS13, RNA in situ) PMID:17931718
- Srgap1: (TS19, RNA in situ) PMID:19137586
- Srgap2 (SLIT-ROBO Rho GTPase activating protein 2): (TS19, RNA in situ) PMID:19137586
- Srgap3: (TS19, RNA in situ) PMID:19137586
- St18 (suppression of tumorigenicity 18): (TS17, RNA in situ) PMID:20059953; (TS19, RNA in situ) PMID:20059953
- St8sia2: (TS12, RNA in situ) PMID:9499389
- St8sia4: (TS12, RNA in situ) PMID:9499389
- Stam2: (TS19, knock-in reporter) PMID:22143071
- Stat3: (TS17, western) PMID:15366002; (TS17, immunohistochemistry) PMID:15366002
- Stip1: (TS12, immunohistochemistry) PMID:19760599
- Stmn2: (TS15, RNA in situ) PMID:19777589
- Stra6: (TS13, RNA in situ) PMID:9203140
- Strap: (TS15, RNA in situ) PMID:33230114; (TS19, RNA in situ) PMID:20059953
- Sufu: (TS17, RNA in situ) PMID:11557033; (TS13, RNA in situ) PMID:11557033; 2 more
- Sulf2: (TS15, RNA in situ) PMID:17116694; (TS17, RNA in situ) PMID:17116694; 1 more
- Suz12: (TS13, RNA in situ) PMID:19535498; (TS17, RNA in situ) PMID:19535498; 1 more
- Synj2bp: (TS19, immunohistochemistry) PMID:24025447
- T: (TS17, RNA in situ) PMID:9415428; (TS15, RNA in situ) PMID:7720590
- Taf10: (TS15, immunohistochemistry) PMID:28893950
- Tal1: (TS19, immunohistochemistry) PMID:12112475; (TS17, RNA in situ) PMID:12112475; 2 more
- Tbx20: (TS17, RNA in situ) PMID:11118890; (TS13, RNA in situ) PMID:10940636; 2 more
- Tbx6: (TS17, immunohistochemistry) PMID:30201686
- Tcf12: (TS19, RNA in situ) PMID:20059953; (TS14, RNA in situ) PMID:15018808
- Tcf19 (transcription factor 19): (TS17, RNA in situ) PMID:23860123
- Tcof1 (treacle ribosome biogenesis factor 1): (TS17, RNA in situ) PMID:24788519
- Tctn1: (TS15, knock-in reporter) PMID:16357211
- Tead1: (TS19, RNA in situ) PMID:14736747
- Tead3: (TS19, RNA in situ) PMID:14736747; (TS19, RNA in situ) PMID:9502435
- Tes: (TS15, knock-in reporter) PMID:17937400
- Tet1: (TS13, knock-in reporter) PMID:28504700; (TS13, RNA in situ) PMID:28504700
- Tet3: (TS13, RNA in situ) PMID:28504700
- Tfap2a: (TS15, RNA in situ) PMID:10946068; (TS15, RNA in situ) PMID:20059953; 5 more
- Tfap2b: (TS15, RNA in situ) PMID:21829553; (TS15, RNA in situ) PMID:20059953; 4 more
- Tfap2c: (TS13, RNA in situ) PMID:8808408
- Tgfb2: (TS18, RNA in situ) PMID:1707784; (TS14, RNA in situ) PMID:1373953
- Tgfbr1: (TS19, immunohistochemistry) PMID:9879710; (TS17, immunohistochemistry) PMID:9879710; 2 more
- Tgfbr2: (TS15, immunohistochemistry) PMID:9879710; (TS17, immunohistochemistry) PMID:9879710; 1 more
- Timeless: (TS16, immunohistochemistry) PMID:12950082
- Tjp1: (TS19, immunohistochemistry) PMID:28369449; (TS14, immunohistochemistry) PMID:28369449
- Tle1: (TS15, immunohistochemistry) PMID:20108349; (TS17, immunohistochemistry) PMID:9572356
- Tle3: (TS15, RNA in situ) PMID:8892234; (TS16, RNA in situ) PMID:11290324; 1 more
- Tle4: (TS19, RNA in situ) PMID:20059953; (TS17, RNA in situ) PMID:21795538; 3 more
- Tle5: (TS16, RNA in situ) PMID:11290324; (TS15, RNA in situ) PMID:11290324; 1 more
- Tmed2: (TS15, RNA in situ) PMID:20178780
- Tmem100: (TS19, knock-in reporter) PMID:20848592
- Tmem121: (TS13, RNA in situ) PMID:12204283; (TS15, RNA in situ) PMID:12204283
- Tmem132a (transmembrane protein 132A): (TS13, knock-in reporter) PMID:35950911; (TS17, knock-in reporter) PMID:35950911; 4 more
- Tmem132e: (TS13, RNA in situ) PMID:35690356
- Tmem158: (TS17, RNA in situ) PMID:16964279; (TS19, RNA in situ) PMID:16964279
- Tmod2: (TS19, knock-in reporter) PMID:12799133
- Tmsb4x: (TS15, RNA in situ) PMID:7739809; (TS13, RNA in situ) PMID:18973680
- Tnfsf10: (TS17, western) PMID:23982205
- Tox3: (TS15, RNA in situ) PMID:20059953
- Tradd: (TS17, western) PMID:23982205; (TS18, RT-PCR) PMID:23982205; 1 more
- Trh: (TS12, RNA in situ) PMID:17849455; (TS14, RNA in situ) PMID:17849455; 1 more
- Trim71: (TS17, immunohistochemistry) PMID:20824311
- Trio: (TS15, immunohistochemistry) PMID:33754063
- Trit1: (TS13, knock-in reporter)
- Trp53 (transformation related protein 53): (TS17, RNA in situ) PMID:24788519
- Tsc22d1: (TS17, RNA in situ) PMID:20059953; (TS15, RNA in situ) PMID:20059953; 1 more
- Tshz1: (TS17, RNA in situ) PMID:17586487; (TS18, RNA in situ) PMID:10704881; 1 more
- Tspyl2: (TS17, immunohistochemistry) PMID:12619135
- Ttc21b: (TS15, RNA in situ) PMID:19732765
- Tubb3: (TS16, immunohistochemistry) PMID:15749080; (TS18, immunohistochemistry) PMID:23462102; 10 more
- Tubg1: (TS17, immunohistochemistry) PMID:20159594; (TS15, immunohistochemistry) PMID:26884322
- Tubg2: (TS17, immunohistochemistry) PMID:20159594; (TS15, immunohistochemistry) PMID:26884322
- Tulp3 (TUB like protein 3): (TS17, knock-in reporter) PMID:11406614
- Ubac1: (TS19, RNA in situ) PMID:26303204; (TS17, RNA in situ) PMID:26303204
- Ube2e1: (TS17, RNA in situ) PMID:22783725
- Uchl1 (ubiquitin carboxy-terminal hydrolase L1): (TS15, RNA in situ) PMID:7600671
- Uhrf1: (TS15, RNA in situ) PMID:20059953
- Usp22: (TS18, knock-in reporter) PMID:30718289; (TS15, knock-in reporter) PMID:30718289
- Usp9x: (TS19, RNA in situ) PMID:9178254
- Vangl1: (TS15, RNA in situ) PMID:25038043
- Vangl2: (TS13, RNA in situ) PMID:15830372; (TS19, immunohistochemistry) PMID:16962386; 12 more
- Vasn: (TS13, knock-in reporter) PMID:22426063; (TS13, RNA in situ) PMID:22426063
- Vcan: (TS15, RNA in situ) PMID:9486530
- Vegfa (vascular endothelial growth factor A): (TS14, knock-in reporter) PMID:10433823
- Vegfb: (TS12, RNA in situ) PMID:8602835
- Vim: (TS17, RNA in situ) PMID:7720210; (TS18, immunohistochemistry) PMID:17313568
- Vip: (TS16, immunohistochemistry) PMID:9927324; (TS18, immunohistochemistry) PMID:9927324; 1 more
- Vmn2r122: (TS16, RNA in situ) PMID:16326081
- Vsx2: (TS19, immunohistochemistry) PMID:12112475; (TS19, immunohistochemistry) PMID:19616129; 5 more
- Vtn: (TS12, immunohistochemistry) PMID:19760599
- Wasf1: (TS15, immunohistochemistry) PMID:12879075
- Wasf2: (TS15, immunohistochemistry) PMID:12879075
- Wbp11: (TS17, immunohistochemistry) PMID:33276377
- Wdr83: (TS13, immunohistochemistry) PMID:37509073
- Wfikkn2: (TS19, RNA in situ) PMID:22937083
- Wnt1: (TS19, northern) PMID:3594566; (TS13, RNA in situ) PMID:9799734; 14 more
- Wnt10a: (TS17, RNA in situ) PMID:35831952; (TS15, RNA in situ) PMID:35831952; 1 more
- Wnt10b: (TS19, RNA in situ) PMID:35831952; (TS15, RNA in situ) PMID:35831952
- Wnt11: (TS17, RNA in situ) PMID:35831952; (TS19, RNA in situ) PMID:18364260
- Wnt16 (WNT family member 16): (TS15, RNA in situ) PMID:35831952; (TS19, RNA in situ) PMID:35831952
- Wnt2b: (TS19, RNA in situ) PMID:35831952; (TS19, RNA in situ) PMID:18364260
- Wnt3: (TS16, RNA in situ) PMID:1363370; (TS17, RNA in situ) PMID:35831952; 4 more
- Wnt3a (WNT family member 3A): (TS19, RNA in situ) PMID:18364260; (TS19, RNA in situ) PMID:35831952; 9 more
- Wnt4: (TS15, RNA in situ) PMID:35831952; (TS17, RNA in situ) PMID:35831952; 2 more
- Wnt5a (WNT family member 5A): (TS15, RNA in situ) PMID:2279700; (TS17, RNA in situ) PMID:9415428
- Wnt5b: (TS19, RNA in situ) PMID:18364260; (TS19, RNA in situ) PMID:35831952; 1 more
- Wnt7a: (TS15, RNA in situ) PMID:35831952; (TS19, RNA in situ) PMID:35831952; 1 more
- Wnt7b: (TS15, RNA in situ) PMID:35831952; (TS19, RNA in situ) PMID:35831952; 1 more
- Wnt8a: (TS17, RNA in situ) PMID:35831952; (TS19, RNA in situ) PMID:35831952
- Wnt9b: (TS15, RNA in situ) PMID:35831952
- Wwox (WW domain-containing oxidoreductase): (TS17, immunohistochemistry) PMID:15026124; (TS15, immunohistochemistry) PMID:15026124
- Wwtr1: (TS17, RNA in situ) PMID:16300735
- Yaf2: (TS16, RNA in situ) PMID:14557078
- Yap1: (TS17, immunohistochemistry) PMID:26718006
- Ybx1: (TS17, RNA in situ) PMID:24788519
- Yes1: (TS13, immunohistochemistry)
- Ywhae: (TS15, RNA in situ) PMID:7750640; (TS19, RNA in situ) PMID:7750640; 1 more
- Ywhaz: (TS17, RNA in situ) PMID:24788519
- Zbtb16: (TS16, RNA in situ) PMID:7892256; (TS12, immunohistochemistry) PMID:7892256
- Zbtb18: (TS17, RNA in situ) PMID:17447250; (TS17, RNA in situ) PMID:20059953; 2 more
- Zbtb35: (TS17, RNA in situ) PMID:12163020
- Zbtb7a: (TS16, RNA in situ) PMID:9927193
- Zeb1: (TS17, immunohistochemistry) PMID:14643678; (TS19, immunohistochemistry) PMID:42121129; 3 more
- Zeb2: (TS19, RNA in situ) PMID:20059953; (TS19, RNA in situ) PMID:16957952; 4 more
- Zfp157: (TS13, knock-in reporter) PMID:23315963; (TS19, knock-in reporter) PMID:23315963
- Zfp180: (TS19, RNA in situ) PMID:20059953
- Zfp2: (TS17, RNA in situ) PMID:3409867
- Zfp219: (TS17, RNA in situ) PMID:20059953; (TS19, RNA in situ) PMID:20059953; 1 more
- Zfp326: (TS19, RNA in situ) PMID:10798446
- Zfp36l1: (TS19, RNA in situ) PMID:20059953; (TS17, RNA in situ) PMID:20059953
- Zfp41: (TS15, RNA in situ) PMID:20059953; (TS19, RNA in situ) PMID:20059953; 1 more
- Zfp422: (TS19, RNA in situ) PMID:20059953; (TS17, RNA in situ) PMID:20059953; 1 more
- Zfp423: (TS13, knock-in reporter) PMID:17524391; (TS15, knock-in reporter) PMID:17524391
- Zfp521: (TS12, RNA in situ) PMID:21326203; (TS13, RNA in situ) PMID:21326203
- Zfp592: (TS13, RNA in situ) PMID:17931718
- Zfp62: (TS15, RNA in situ) PMID:8808410; (TS13, RNA in situ) PMID:8808410
- Zfp703: (TS13, RNA in situ) PMID:27090637
- Zfp704 (zinc finger protein 704): (TS19, knock-in reporter) PMID:17693064
- Zfp932 (zinc finger protein 932): (TS19, RNA in situ) PMID:21177534
- Zic1: (TS17, RNA in situ) PMID:20059953; (TS19, RNA in situ) PMID:26340333; 6 more
- Zic2: (TS17, RNA in situ) PMID:20059953; (TS14, RNA in situ) PMID:14651926; 4 more
- Zic4: (TS14, RNA in situ) PMID:15895369; (TS17, RNA in situ) PMID:15895369; 1 more
- Zic5: (TS17, RNA in situ) PMID:11044622; (TS12, RNA in situ) PMID:11044622; 2 more
- Zmiz2 (zinc finger, MIZ-type containing 2): (TS19, RNA in situ) PMID:18053775

Further genes annotated to more specific terms (208):
Cxcr2, Foxp1, Etv1, Sptan1, Gad2, Epha1, Aldh1a2, Ntn4, Pcsk6, Dact1, Epha3, Neo1, Fstl5, Irx6, Lrfn1, Lefty2, P3h3, Etv5, Mapk8ip3, Sema4b, Cdh22, Ctsd, Hoxb13, Pclaf, Hs6st2,
Dixdc1, Cacna1h, Drgx, Wif1, Uncx, Bambi, Nrcam, App, Lingo4, Ncam2, Dtna, Agrn, Snca, Adcyap1, Tmeff1, Lrrc4c, Sema3c, Whrn, Myt1, Cdk1, Plxnb1, Cyp26a1, Pgrmc1, Adam8, Draxin,
Adgra3, Rbfox3, Slitrk1, Nrp1, Efnb3, Dst, Gcnt2, B3gnt5, Vav3, Ppm1l, Slc1a3, Nkx6-2, Erbb2, Lrp2, Pex19, Bmp6, P2rx3, Ccnb1, Ank3, Slc6a9, Gdnf, Foxj1, Efnb1, Pdgfa, Etv4,
Mtss1, Fgl2, Pld2, Lmo4, Nedd4, Sorcs2, Grem1, Sptbn2, Sema3b, Sema6a, Spire2, Foxn2, Rdh10, Sptbn4, Hopx, Cimap3, Wt1, Nedd1, Bmp1, Dmbx1, Ric8b, Tfdp1, Prkn, Tead2, Ina,
Gdf7, Barx2, Plpp3, Nell2, Ptprn2, Gad1, Cadm1, Tacc1, Zfp24, Peg3, Spon1, Snx18, Sema5a, Slit2, Slc6a5, Lrrc4b, Lpar1, Ankfy1, Slit1, Nr4a3, L1cam, Cux2, Ttc3, Pld1, Foxh1,
Tmsb10, Ccn2, Cd9, Mbp, Mtcl1, Hoxd1, Slc17a5, Prdm13, Ebf3, Kif21a, Hip1r, Tlx3, Slc32a1, Igf2bp2, Adam19, Sox14, Rspo1, Gask1b, Irx5, Cyp17a1, Nfasc, Dock6, Islr2, Elavl4, Sema3e,
Rbfox1, Rock2, Sox8, Tardbp, Hdgfl3, Pald1, Cbln1, Spire1, Cdh11, Gprin1, Id4, Nexmif, Prex1, Anxa4, Ntf3, Mtss2, Pitx2, Slitrk2, Daam2, Ecel1, Sin3a, Hoxc13, Lrfn2, Gpr85, Pcp4,
Mllt11, Tub, Ccnb2, Vav2, Pip5k1c, Trim24, Foxp4, Trp53inp2, Ndfip1, Baalc, Hdac2, Alk, Nnat, Lmcd1, Elof1, Lin28b, Lingo1, Elavl3, Fstl1, Epha2, Ank2, P3h1, Pdgfc, Fgfr3, Larp1,
Eya1, Ran, Lrrc4, Dlx5, Daam1, Plxdc2, Sulf1, Prph

Structure: neural tube
Identifier: EMAPA:16164
Parent terms: part of future spinal cord
Child terms with annotated genes: neural tube floor plate (156); neural tube lateral wall (363); neural lumen (2); neural tube roof plate (79); tail neural tube (62)
